Retinoid X receptors (RXR)
Homo sapiens, HGNC gene groups

Identifier: HGNC group 2086
Parent terms: subgroup of Nuclear hormone receptors (NR)

Members (3):
- RXRA (retinoid X receptor alpha)
- RXRG (retinoid X receptor gamma)
- RXRB (retinoid X receptor beta)
